Organism: Homo sapiens
Source: DGIdb

Targets (9):
- DRD2 (dopamine receptor D2): inhibitor; ChEMBL, GuideToPharmacology, TEND, TTD, TdgClinicalTrial
- KCNT1 (potassium sodium-activated channel subfamily T member 1): activator; GuideToPharmacology
- HTR2A (5-hydroxytryptamine receptor 2A): inhibitor; ChEMBL, GuideToPharmacology, TdgClinicalTrial
- HTR6 (5-hydroxytryptamine receptor 6): inhibitor; GuideToPharmacology
- HTR2C (5-hydroxytryptamine receptor 2C): inhibitor; ChEMBL, GuideToPharmacology
- HRH1 (histamine receptor H1): inhibitor; GuideToPharmacology
- DRD1 (dopamine receptor D1): DTC, TEND
- DRD3 (dopamine receptor D3): inhibitor; ChEMBL, GuideToPharmacology
- DRD4 (dopamine receptor D4): inhibitor; ChEMBL, GuideToPharmacology

Compound: LOXAPINE
